# progressive myoclonus epilepsy 6

Organism: Xenopus tropicalis
Source: Alliance of Genome Resources disease annotations
Evidence codes: IEA electronic annotation

A progressive myoclonus epilepsy characterized by onset of ataxia in the first years of life, followed by action myoclonus and seizures later in childhood, and loss of independent ambulation in the second decade that has material basis in homozygous or compound heterozygous mutation in the GOSR2 gene on chromosome 17q21.32.

Associated genes (1):
- gosr2 (golgi SNAP receptor complex member 2): implicated via orthology, IEA based on BOS1 (Sce), GOSR2 (Hsa)

Identifier: DOID:0111449
Synonyms: EPM6; GOSR2-related progressive myoclonus ataxia; North Sea progressive myoclonus epilepsy; PME type 6; progressive myoclonic epilepsy 6; PROGRESSIVE MYOCLONIC EPILEPSY TYPE 6
Parent terms: is a autosomal recessive disease; is a progressive myoclonus epilepsy
